GO term: proteasome complex
Species: Macaca mulatta
Database: Gene Ontology annotations
Description: A large multisubunit complex which catalyzes protein degradation, found in eukaryotes, archaea and some bacteria. In eukaryotes, this complex consists of the barrel shaped proteasome core complex and one or two associated proteins or complexes that act in regulating entry into or exit from the core.
Identifier: GO:0000502
Synonyms: proteasome
Parent terms: is a intracellular protein-containing complex; is a endopeptidase complex
Child terms with annotated genes: proteasome core complex (20); proteasome accessory complex (26); nuclear proteasome complex (1); cytosolic proteasome complex (1); spermatoproteasome complex (3)
Aspect: cellular component
Evidence codes: IBA biological aspect of ancestor; IEA electronic annotation

Genes annotated directly (3):
- ZFAND2B (zinc finger AN1-type containing 2B): colocalizes with, IEA
- LOC100427418 (uncharacterized LOC100427418): part of, IBA
- SEM1 (SEM1 26S proteasome subunit): part of, IEA; IBA

Genes annotated directly: part of, IEA (43):
PSMB7, PSMA6, PSMA7, UBR1, F7HHF9, PSMB5, F7ALC4, PSMC4, PSMD1, LOC693577, PSMD2, PSMC5, PSMA1, PSMD11, PSMC2, PSMA2, PSMC6, PSMD8, PSMD12, PSME1, PSMC3, PSMA4, PSMB2, PSMB10, PSMD14,
PSMB6, PSMC1, PSMB3, PSME3, PRICKLE1, PSMD6, PSME2, PSMB1, PSMD10, PSMD13, PSMB4, PSMA5, VCP, PSMD4, PSMB9, PSMD3, PSMB8, PAAF1

Further genes annotated to more specific terms (9):
LOC699631 PSMA3 PSMA8 PSMB11 PSMD5 PSMD7 PSMD9 PSME4 UBQLN4
